GO term: circadian rhythm
Species: Canis lupus familiaris
Database: Gene Ontology annotations
Description: Any biological process in an organism that recurs with a regularity of approximately 24 hours.
Identifier: GO:0007623
Synonyms: circadian process
Parent terms: is a rhythmic process
Child terms with annotated genes: circadian regulation of gene expression (41); circadian behavior (11); circadian temperature homeostasis (3); circadian regulation of translation (1)
Aspect: biological process
Evidence codes: IBA biological aspect of ancestor; IEA electronic annotation; ISA sequence alignment

Genes annotated directly (3):
- KCNMA1 (potassium calcium-activated channel subfamily M alpha 1): involved in, ISA PMID:8973172
- CTSK (cathepsin K): involved in, IBA
- PROKR1 (prokineticin receptor 1): involved in, IBA

Genes annotated directly: involved in, IEA (32):
ASS1 ATF4 ATF5 BDNF BHLHE40 BHLHE41 EP300 GSK3B HDAC1 HTR7 ID1 ID2 ID3 IMPDH2 KLF10 KLF9 LGR4 MTTP NDUFA9 NGF NGFR NOCT NOS2 NR0B2 NTRK1
PER1 PROX1 SCN10A SCN11A SCN9A THRAP3 TOP1

Genes annotated directly: involved in, IBA; IEA (4):
AANAT, BMAL1, NFILZ, RBM4B

Further genes annotated to more specific terms (34):
BTBD9, CIART, CLOCK, CRY1, CRY2, EGR1, GPR176, HCRTR2, HDAC3, HNRNPD, HUWE1, ID4, KDM2A, KDM8, KMT2A, MC3R, MYBBP1A, MYCBP2, NAMPT, NPAS2, NR1D1, NR1D2, OGT, PASD1, PER2,
PER3, PLN, PPARA, PPP1CA, PPP1CB, RAI1, RELB, TNFRSF11A, TP53
